# Zinc fingers MIZ-type (ZMIZ)

Organism: Homo sapiens
Source: HGNC gene groups

In molecular biology the MIZ-type zinc finger domain is a zinc finger-containing protein with homology to the yeast protein, Nfi-1. Miz1 is a sequence specific DNA binding protein that can function as a positive-acting transcription factor. Miz1 binds to the homeobox protein Msx2, enhancing the specific DNA-binding ability of Msx2. Other proteins containing this domain include the human pias family (protein inhibitor of activated STAT protein). The name MIZ is derived from M sx- i nteracting- z inc finger. The crystal structure of S. cerevisiae sumo e3 ligase siz1 containing this domain has been solved.

Members (7):
- NSMCE2 (NSE2 SUMO ligase component of SMC5/6 complex)
- PIAS1 (protein inhibitor of activated STAT 1)
- PIAS2 (protein inhibitor of activated STAT 2)
- PIAS3 (protein inhibitor of activated STAT 3)
- PIAS4 (protein inhibitor of activated STAT 4)
- ZMIZ1 (zinc finger MIZ-type containing 1)
- ZMIZ2 (zinc finger MIZ-type containing 2)

Identifier: HGNC group 85
Parent terms: subgroup of Zinc fingers
